CD157 -> cADPR/Calcium Signaling
Homo sapiens, Enrichr library Elsevier Pathway Collection

Set type: genes taking part in a curated pathway
Resource: http://www.transgene.ru/disease-pathways/

Genes (21):
RHOA LIMK2 CD38 RASGRF1 TRPM2 RYR1 ROCK1 LIMK1 RYR2 RAF1 CNN1 MAPK3 MAP2K2 MAP2K1 LCK RYR3 MAPK1 ITPR1 PLCG1 MYLK PECAM1
